Transcription factor: ZMAT1 (zinc finger matrin-type 1)
Species: Homo sapiens
Database: ChEA3 tissue library, osteoblast
Content: genes co-expressed with the factor in samples of this tissue

Co-expressed genes (300):
MDGA1 ECRG4 ABCA3 ITGBL1 RCAN2 NEO1 FRMD4B TFAMP1 BMS1P3 SLC12A1 PLCE1 ALDH3A2 AHCYL2 RP11-96C23.11 IGFBP5 RSPO2 KCND3 MEGF9 ZNF704 MLXIPL CCDC39 ZNF664 RALGPS1 NPNT GOLGA6L5P
RAET1E TNXB RP11-73B2.6 ACSBG2 CDC50B SERPINI1 TMEM170B SLC23A3 RP11-310H4.6 RP4-816N1.8 KIF28P SLC2A12 RBP5 ERCC6 SLC1A7 OVGP1 NAB1 ADCY2 NANOS1 MFAP5 OGA THEM5 RP3-425C14.6 DCST2 COL4A3
TSSK4 TMEM50A ABI2 RP11-49C9.2 PREPL MID1 ZFYVE21 MYCN RP11-141C7.2 SLC44A2 PROSER2 RANBP9 PRSS51 CFAP57 FGF14 MASP2 GMNC TTC9 ITIH4 FAM8A1 GALNT1 GRAMD2B CCPG1 RP11-33O4.2 RGS11
IQSEC1 NAALADL2 C11orf87 SAMD9L CROT PLEKHG4 ST6GALNAC2 SLC35A1 GLIS2 ZNF10 SNX21 ANXA9 USP25 CAMK1D COL14A1 ADD3 CPA1 MYO6 CFAP70 ZC3H12B TBC1D3P5 NT5C2 TMOD3 ZMAT3 RP11-1134I14.4
JAKMIP3 MAN2A2 DGKA PPIEL RP11-242D8.2 RP11-212D19.5 MBP BMS1P1 RP11-438L7.3 CPO PDCD4 SGK2 MROH8 MYLIP TSPAN3 TNS4 ALDH3A1 CELF6 ITIH5 SEMA5B PRDM6 FGF7 OLFML1 SIPA1L1 PJVK
ARL6IP5 SLC22A5 RBMS1 RHPN1 FAM90A11 TOB1 CACNB4 GHR C3orf22 LGR5 MYLK4 FXYD1 CYP26B1 TLL2 ZNF83 KIAA1671 CCT7P1 CHPT1 ANO2 MR1 RP11-114F3.5 UBE2FP3 SNRNP48 TGM5 ANKRD6
METTL14 KLHDC9 DAPK1 BTC FAM20B SLC47A1 RAPH1 KRT87P ZNF302 DAG1 TGM1 CYBRD1 CD27 LRSAM1 PARP6 CEP68 FGF9 CTD-2623N2.3 PDZD4 EPB41L2 PRDX1P1 RTN3 CHRD PEAK1 ASNSP1
EMC2 ZNF655 PLCD4 IL15 CMKLR1 ROBO2 RP11-795F19.5 CA6 VWA5A ECM2 FLRT3 NPR1 RP11-214K3.5 RNPC3 AC099799.1 SPPL2A CYP2D6 RP11-281O15.2 CCDC146 COLGALT2 ZFP28 ZNF846 RP1-37N7.6 EIF2AP4 ADAMTS3
RSKR ZNF577 MN1 RCBTB2 AC068724.1 ARPC4-TTLL3 HSPA8P13 MDFIC SAMD5 SLC30A4 FOXC1 RP11-242D8.3 VAMP4 STRCP1 SEC31B FAM13B IFNAR1 TMEM50B RAMP3 IFT80 PCARE DDX5 LRRN4CL Z95704.3 PER3
CRYZP1 KCTD19 FXYD4 GPD1 SRSF11 SLC5A9 TUBBP6 PAN2 SLC9A5 AMZ2P1 GTF2I SPIN3 GOLGA8Q PGAP1 RP11-295P9.13 FBXW2 RBM6 COL8A2 PEX1 UBXN4 TAS2R5 ANK2 ARVCF ZNF502 CSAD
PDE5A HCG9P5 HIGD1AP11 SESTD1 IGF1R RP11-434D2.10 TEAD1 FAABTP IL1RAP CCNI HEG1 RIMKLB AC009961.5 ZNF540 TRABD2B KCNA4 SLC30A1 RP11-467J12.2 KLF4 RP11-726G1.1 TBC1D3B TEX21P FAM107B COLQ CHRNA6
EPX RP3-454G6.2 SAXO4 CYP2U1 HLF TDRD6 DNM1P48 IGLV4-60 LL22NC03-75A1.9 PCMTD1P3 RP11-121C1.1 RP11-142L4.2 RP11-175I6.1 RP11-4M23.7 RP11-5G18.2 RP11-627D16.2 RP11-642E20.2 RP4-738P15.4 SENP7 AMACR FBN1 EIF1P1 RBL2 CRYGS SLC23A2
